Organism: Mus musculus
Source: miEAA, NPInter mature

microRNAs (8):
mmu-miR-669e-5p, mmu-miR-676-3p, mmu-miR-193a-3p, mmu-miR-1950, mmu-miR-669d-5p, mmu-miR-29b-1-5p, mmu-miR-544-3p, mmu-miR-218-2-3p

microRNA set: Crlf1
